Organism: Homo sapiens
Source: Enrichr library PFOCR Pathways 2023
Set type: genes read from a pathway figure of a published paper
Resource: https://pfocr.wikipathways.org/

Genes (15):
- IRAK1 (interleukin 1 receptor associated kinase 1)
- CREB1 (cAMP responsive element binding protein 1)
- PTGS2 (prostaglandin-endoperoxide synthase 2)
- MAP3K8 (mitogen-activated protein kinase kinase kinase 8)
- TIRAP (TIR domain containing adaptor protein)
- CD36 (CD36 molecule (CD36 blood group))
- MAP2K4 (mitogen-activated protein kinase kinase 4)
- TLR10 (toll like receptor 10)
- CD14 (CD14 molecule)
- TAB2 (TGF-beta activated kinase 1 (MAP3K7) binding protein 2)
- TLR3 (toll like receptor 3)
- MAP2K3 (mitogen-activated protein kinase kinase 3)
- MAL (mal, T cell differentiation protein (MAL blood group))
- TLR4 (toll like receptor 4)
- MAP2K6 (mitogen-activated protein kinase kinase 6)

Gene list: PMC4222910 F6
Study: PMC4222910
